floor plate neural tube
Danio rerio, FishEnrichr library Anatomy GeneRIF Predicted zscore

Set type: genes predicted for the term from their co-expression with genes already linked to it

Genes (30):
- alcamb (activated leukocyte cell adhesion molecule b)
- amotl2a (angiomotin like 2a)
- bmp3 (bone morphogenetic protein 3)
- cemip2 (cell migration inducing hyaluronidase 2)
- crabp2a (cellular retinoic acid binding protein 2, a)
- dld (deltaD)
- fgfr1a (fibroblast growth factor receptor 1a)
- foxa2 (forkhead box A2)
- foxa3 (forkhead box A3)
- frem1b (Fras1 related extracellular matrix 1b)
- fzd7b (frizzled class receptor 7b)
- fzd8a (frizzled class receptor 8a)
- gpc4 (glypican 4)
- greb1 (growth regulating estrogen receptor binding 1)
- hnf4a (hepatocyte nuclear factor 4, alpha)
- lama1 (laminin subunit alpha 1)
- lamb1a (laminin subunit beta 1a)
- met (MET proto-oncogene, receptor tyrosine kinase)
- mst1 (macrophage stimulating 1)
- net1 (neuroepithelial cell transforming 1)
- sec31a (SEC31 homolog A, COPII coat complex component)
- sec61a1a (SEC61 translocon subunit alpha 1a)
- shha (sonic hedgehog signaling molecule a)
- slc2a10 (solute carrier family 2 member 10)
- smo (smoothened, frizzled class receptor)
- sulf1 (sulfatase 1)
- tbxta (T-box transcription factor Ta)
- vangl2 (VANGL planar cell polarity protein 2)
- wnt5b (wingless-type MMTV integration site family, member 5b)
- yap1 (Yes1 associated transcriptional regulator)
